Organism: Gallus gallus
Source: Gene Ontology annotations
Aspect: molecular function
Evidence codes: IEA electronic annotation; ISS sequence or structural similarity

Genes annotated directly (3):
- PPP1CA (protein phosphatase 1 catalytic subunit alpha): enables, IEA
- PPP2CA (protein phosphatase 2 catalytic subunit alpha): enables, IEA
- PPP2CB (protein phosphatase 2 catalytic subunit beta): enables, ISS

GO term: RNA polymerase II CTD heptapeptide repeat S5 phosphatase activity
Catalysis of the reaction: RNA polymerase II large subunit CTD heptapeptide repeat--phospho-L-serine (consensus YSPTSPS)(position 5) + H2O = RNA polymerase II large subunit + phosphate.
Identifier: GO:0180007
Synonyms: RNA polymerase II C-terminal domain S5 phosphatase activity
Parent terms: is a RNA polymerase II CTD heptapeptide repeat phosphatase activity
